Set: r3 pontine raphe nucleus
Species: Mus musculus
Database: Enrichr library Allen Brain Atlas
Set type: genes expressed above or below the brain average in a brain structure
Resource: http://www.brain-map.org/

Up-regulated or higher (301):
Gphn, Ccdc138, Ifnk, Msto1, Ca3, Orai1, Smtnl2, Lctl, Emilin3, Gstm1, Amtn, C6ORF15, Apcs, C12ORF65, Nol7, Dtd1, Elf4, Rassf4, ZNF384, Tbxas1, Adipor2, Ido1, Bcl10, Chchd1, ZNF585A,
Nhlh1, Hes2, Xcl1, Il1rapl2, Zswim7, Cyp2s1, Smad5, Stk3, C9ORF85, Cdr2, C2cd2, Gem, Fan1, Lyg1, Kbtbd3, Hapln2, Fastkd2, Serac1, Emd, Csgalnact2, TAS2R7, Cast, Tmtc3, Slc35d2, Snrpd3,
Ppcs, OR13C8, Jkamp, Sag, Adamts2, Upf2, Allc, Zfp69, Tll1, Bpifb4, Ankrd28, Nodal, Stat6, Pepd, Wwox, Fam124b, Zscan29, Chat, Lrrc8a, LOC730159, Dennd2c, Kcna3, Ftmt, M6pr, Gask1a,
Tnn, Gtpbp8, Ppip5k2, Sec24a, Med8, Pcdhac1, Slc35h1, KIAA0391, Agpat3, Rhbdd3, Ropn1l, Anln, Esyt1, Pdgfrl, Slc29a2, C9ORF69, Phf7, Scrib, St3gal3, Pnma5, LOC101928991, Ccdc61, Spag4, Phospho2, Frs3,
Slc22a23, Rragb, Minpp1, Pde7a, Myh7, Usp39, Gab1, Pot1a, Trat1, Aicda, Tff3, Nsrp1, Slc27a2, Sall3, Aurka, Lrrc27, Ermp1, Dennd3, Eef1d, C10ORF88, Slc16a9, Slurp1, Nrf1, Lrit2, Agr3,
Cd72, Slc25a17, Spg7, Nudt21, Spp1, Cish, Utp15, Stx18, Rab30, Ccdc89, Nkrf, Kif13b, Qprt, Grhpr, Pou2af3, Avl9, Fut4, Elovl1, Spast, Mrap2, Gls, Chsy1, Bckdhb, Odf4, Armcx5,
Vsnl1, Pals1, Mindy1, Zbtb2, Paqr4, Rbm27, Hoxb13, ZNF454, Pcdhga3, Plac1, Trim59, Wnt7b, Tph2, ZNF251, Lrrc49, Dnlz, Mrpl35, Pcsk4, Corin, Lad1, Tbx21, Csf1, Ndufc1, Crebzf, Prr9,
Mrps11, Insl6, Ints4, Pgghg, Yars1, Trpm6, Itgad, Mmel1, Galntl5, Ube2v2, Optn, B3gat3, Sgo2a, Ddt, Tpo, Slco2a1, Fam170a, Snx6, Med31, Krt84, Cstb, Mepe, Tada2b, Tubgcp3, Omd,
Dsc2, Rnf222, Tjp3, C2ORF72, Capza3, Fgf15, OR2T8, Zcchc17, Phf20, Slc7a13, Iho1, Rnf128, Chaf1b, Hlx, Gpha2, Pdzd7, Klhl34, Ptpn7, A1bg, Apobr, Kcnj16, Trip11, Prkra, Wwp2, Rln3,
Tnfsf13, Palb2, Sema4c, Ca13, Colgalt1, Trim36, Gkap1, Vsx2, Gfral, Dsg4, Sirt4, Nme5, Eml2, Mark4, Eif2b3, Sh2d7, Ambn, Otp, Krt16, Mkks, Mrpl10, Dcaf4, Sack1d, Epcam, Oasl2,
Rhpn1, Tyw3, Mfsd12, Fam78b, Cd83, Zfp786, Atp8b1, G6pc3, Thumpd2, Fstl1, Rassf1, Sack1h, Clec4d, Sptlc2, Plin1, Pcdha2, Abcc2, Mrpl22, Dna2, Pycr3, PIH1D3, Fndc8, Plb1, Rb1cc1, Hp,
Manba, Chst2, Siral2, Hecw1, Lrrc8c, Fggy, Coq7, Dcp1b, Raf1, Ap3s2, Nr1h4, Bmp8a, Dnajc1, Cdh23, Cd320, Chaf1a, Ptger1, Nup133, Rassf6, Nsun4, Tfpi, Mrpl9, Pgm3, Or56a3, Erc1,
Nanog

Down-regulated or lower (300):
Kif18b, Xrcc4, Cacna1g, Cenpk, Tnfaip8l1, Tas2r131, Lsm2, Lsm1, Igfbp1, Gdnf, Gkn2, Slc19a3, Slamf6, Serpinb11, Dpep1, Acot9, Pck2, Kcne5, Nhlrc3, Hnrnpa2b1, Tram1, Nlrp3, Cpxcr1, Marchf1, Rc3h1,
Coro1a, Or56a4, Atf7ip2, Frem1, Polr2d, Trim45, Mrpl33, C11ORF49, Spmip8, Arhgap45, Cox18, Oas2, Psmb8, Tmem196, Hydin, Rab17, PCDHGB3, Icos, Gtf2a1, Slc7a11, Asb17, Dek, Mageb16, St8sia6, Bik,
Cbfb, Klf8, Tdrd6, Olr1, Scgb1a1, Htr6, Lrguk, Atp4b, Ccdc57, Trpa1, Itgal, Hoxb9, Tlcd4, Zbtb8b, C15ORF43, Lmo2, Tmem221, Rgmb, Atp7a, Bicdl2, Pcdha12, Zfp467, Eef2kmt, Fmod, Lcp2,
Sf3b3, Nedd4l, Lum, C1qtnf2, Cdkl3, Rptn, Ccdc122, Nox4, Rab39a, Ifrd1, Anpep, Guca2b, Cldn6, Nkd1, Icam5, Slc16a7, Abhd16b, Eya1, Klf15, Adam21, Apoa1, Nrap, Nid2, Bmp2k, ZNF705A,
Grxcr1, Nckap1l, Tm9sf1, Sack1a, Amotl2, Nmi, Ms4a1, A4gnt, Tcp11l2, Slc47a1, Gtsf1l, Cox7a1, Agmo, Kcnu1, Guf1, Il31ra, Zcchc24, Ttc36, Pcdhb3, Nccrp1, Csn3, Mmp8, Exph5, Prnd, Mtnr1b,
Srd5a2, Mmp2, Tcea1, OR51T1, Cenpe, Zfp638, Slc17a3, Pkd2, Zbtb37, Slc9a3, Taf8, Tbc1d10a, Pkib, Rarres1, Slc23a1, Lrg1, ZNF606, Cd209b, Pou4f2, Gpr15, Rangrf, Serinc4, Nek11, Tesk2, Ninj2,
C14ORF79, Il36g, Slc25a47, Spata1, Mmp13, Cd177, Hpgd, Tnfrsf1a, Slco2b1, Samd3, Spag8, Hrh3, Dctpp1, Slc39a8, Septin12, Cpb1, Clec4a2, Hpd, Dbf4, Mmp10, CXORF57, Gck, Lrrc8b, Plxnc1, Cpxm2,
Fgd6, Doc2b, Zc3h12d, Cyp2r1, Ptpn13, Tpd52l1, Pik3r6, Thbs2, Slc44a4, Rap1b, Slc66a2, Xkr4, G6pc2, Slc28a1, Kctd13, Plscr1, Ms4a7, Krt1, Stac, Tmem116, Xpa, Slc25a41, Foxl1, Dnaaf19, C1ORF53,
Rfx6, Prr11, P2rx2, Fblim1, Scube3, Serpinb9, Saxo2, Mesp1, Gsto2, Pdyn, Cd200r1, Pde6a, Map3k14, Or10p1, Erp27, C2ORF49, Cldn19, Lrrc23, Ramp3, Csf2ra, Slc15a2, Popdc1, Sra1, UGT1A4, Crygb,
Nat14, Lrch4, TAS2R41, Slc2a9, Pck1, Lect2, Lenep, OR3A3, Cxcl17, Chrng, Pla2g4f, Mtx1, Ajap1, Mcoln2, Fbxo6, Cyp7b1, Faim, Klk4, Bhlha9, Il23a, Usp26, Med25, Serpina10, Hlf, Nalcn,
Npy1r, Clcnkb, Arl13b, Myoz1, Spin4, Sult1b1, Plxnd1, Zpld1, Garin5b, Hk2, Tmem239, Cspg4, Hormad2, Prdm16, Xrcc2, Polr1f, Klhdc7a, LOC728637, Prss46, Kirrel3, Bspry, Hsd11b2, Il18, Pcdha7, Cryz,
Sox30, Gpr63, Ccdc73, Il17ra, Tinagl1, Cdx1, Epsti1, APOBEC3B, Bhmt, Kcnk5, Lyl1, Eif2ak1, SI, Foxo1, Hk3, Cwf19l1, Hemgn, Tmem167, Lca5l, Tmem144, Papln, Zfp711, Cep57l1, Klhl6, Trim31
